Phenotype: Exercise intolerance
Organism: Homo sapiens
Source: Human Phenotype Ontology gene annotations
A functional motor deficit where individuals whose responses to the challenges of exercise fail to achieve levels considered normal for their age and gender.
Identifier: HP:0003546
Synonyms: Decreased ability to exercise; Inability to exercise; Low exercise endurance; Poor exercise tolerance
Parent terms: is a Constitutional symptom
Child terms with annotated genes: Postexertional symptom exacerbation (14)

Genes with this phenotype in their diseases (171):
- NEB: Childhood-onset nemaline myopathy (ORPHA:171439, frequent)
- DPP9: Idiopathic pulmonary fibrosis (ORPHA:2032, occasional)
- POLG: Autosomal dominant progressive external ophthalmoplegia (ORPHA:254892, frequent); progressive external ophthalmoplegia with mitochondrial DNA deletions, autosomal recessive 1 (OMIM:258450); Autosomal recessive progressive external ophthalmoplegia (ORPHA:254886, occasional); 2 more
- POPDC1: autosomal recessive limb-girdle muscular dystrophy type 2X (OMIM:616812)
- DNA2: mitochondrial DNA deletion syndrome with progressive myopathy (OMIM:615156)
- ACTC1: Atrial septal defect, ostium secundum type (ORPHA:99103, frequent)
- TOP3A (DNA topoisomerase III alpha): Autosomal recessive progressive external ophthalmoplegia (ORPHA:254886, occasional); progressive external ophthalmoplegia with mitochondrial DNA deletions, autosomal recessive 5 (OMIM:618098, 1/1)
- KCNJ3: Hereditary atrial fibrillation (ORPHA:334, frequent)
- GCDH: Glutaryl-CoA dehydrogenase deficiency (ORPHA:25, occasional)
- MT-ATP6: Isolated ATP synthase deficiency (ORPHA:254913, occasional)
- KCNJ5: Hereditary atrial fibrillation (ORPHA:334, frequent)
- TK2: Autosomal recessive progressive external ophthalmoplegia (ORPHA:254886, occasional)
- JPH1: congenital myopathy 25 (OMIM:620964, 2/2)
- GATA4: Hereditary atrial fibrillation (ORPHA:334, frequent); Atrial septal defect, ostium secundum type (ORPHA:99103, frequent)
- TWNK: Autosomal dominant progressive external ophthalmoplegia (ORPHA:254892, frequent); progressive external ophthalmoplegia with mitochondrial DNA deletions, autosomal dominant 3 (OMIM:609286); sensory ataxic neuropathy, dysarthria, and ophthalmoparesis (OMIM:607459, 1/7)
- MT-TW: MELAS (ORPHA:550, occasional)
- SFTPC: Idiopathic pulmonary fibrosis (ORPHA:2032, occasional)
- CITED2: Atrial septal defect, sinus venosus type (ORPHA:99105, frequent); Atrial septal defect, ostium secundum type (ORPHA:99103, frequent)
- KCNA5: Hereditary atrial fibrillation (ORPHA:334, frequent)
- FASTKD2: mitochondrial complex IV deficiency, nuclear type 1 (OMIM:220110)
- MT-TF: MELAS (ORPHA:550, occasional)
- TLL1: Atrial septal defect, ostium primum type (ORPHA:99106, occasional); Atrial septal defect, ostium secundum type (ORPHA:99103, frequent)
- TERC: Idiopathic pulmonary fibrosis (ORPHA:2032, occasional)
- CCDC78: congenital myopathy with internal nuclei and atypical cores (OMIM:614807, 4/5)
- TMEM126B: mitochondrial complex I deficiency, nuclear type 29 (OMIM:618250, 3/3)
- HADHB: Mitochondrial trifunctional protein deficiency (ORPHA:746, very frequent)
- ETFA: multiple acyl-CoA dehydrogenase deficiency (OMIM:231680, 2/4)
- TTN: Hereditary atrial fibrillation (ORPHA:334, frequent)
- NPPA: Hereditary atrial fibrillation (ORPHA:334, frequent)
- MYL4: Hereditary atrial fibrillation (ORPHA:334, frequent)
- CHCHD10 (coiled-coil-helix-coiled-coil-helix domain containing 10): autosomal dominant mitochondrial myopathy with exercise intolerance (OMIM:616209); Autosomal dominant mitochondrial myopathy with exercise intolerance (ORPHA:457050, frequent)
- GMPPB: autosomal recessive limb-girdle muscular dystrophy type 2T (OMIM:615352, 1/3); GMPPB-related limb-girdle muscular dystrophy R19 (ORPHA:363623, occasional)
- RNASEH1: Adult-onset chronic progressive external ophthalmoplegia with mitochondrial myopathy (ORPHA:329336, very frequent); progressive external ophthalmoplegia with mitochondrial DNA deletions, autosomal recessive 2 (OMIM:616479, 1/4)
- RSPH4A: primary ciliary dyskinesia 11 (OMIM:612649)
- TERT: Idiopathic pulmonary fibrosis (ORPHA:2032, occasional)
- TACO1: mitochondrial complex IV deficiency, nuclear type 1 (OMIM:220110)
- SCN3B: Hereditary atrial fibrillation (ORPHA:334, frequent)
- AGK: Sengers syndrome (OMIM:212350)
- POLG2: Autosomal dominant progressive external ophthalmoplegia (ORPHA:254892, frequent); progressive external ophthalmoplegia with mitochondrial DNA deletions, autosomal dominant 4 (OMIM:610131, 1/1)
- RRM1: Autosomal recessive progressive external ophthalmoplegia (ORPHA:254886, occasional)
- PRKAR1A (protein kinase cAMP-dependent type I regulatory subunit alpha): Carney complex, type 1 (OMIM:160980, 1/1)
- NDUFS4: mitochondrial complex I deficiency, nuclear type 1 (OMIM:252010)
- PGAM2: Glycogen storage disease due to phosphoglycerate mutase deficiency (ORPHA:97234, frequent); glycogen storage disease due to phosphoglycerate mutase deficiency (OMIM:261670)
- PHKG2: Glycogen storage disease due to liver phosphorylase kinase deficiency (ORPHA:264580, occasional)
- ETFDH (electron transfer flavoprotein dehydrogenase): multiple acyl-CoA dehydrogenase deficiency (OMIM:231680, 2/4)
- SLC25A4: Autosomal dominant progressive external ophthalmoplegia (ORPHA:254892, frequent); progressive external ophthalmoplegia with mitochondrial DNA deletions, autosomal dominant 2 (OMIM:609283); mitochondrial DNA depletion syndrome 12B (cardiomyopathic type), autosomal recessive (OMIM:615418, 2/2)
- SDHA: mitochondrial complex II deficiency, nuclear type 1 (OMIM:252011)
- KCNQ1: Hereditary atrial fibrillation (ORPHA:334, frequent)
- GAA: glycogen storage disease II (OMIM:232300, 1/1)
- SCN1B: Hereditary atrial fibrillation (ORPHA:334, frequent)
- MYPN: Childhood-onset nemaline myopathy (ORPHA:171439, frequent)
- BCS1L: mitochondrial complex III deficiency nuclear type 1 (OMIM:124000)
- ACAD9: acyl-CoA dehydrogenase 9 deficiency (OMIM:611126, 1/4)
- MT-TS1: MELAS (ORPHA:550, occasional); mitochondrial complex IV deficiency, nuclear type 1 (OMIM:220110)
- MT-TQ: MELAS (ORPHA:550, occasional)
- NKX2-5: Hereditary atrial fibrillation (ORPHA:334, frequent); Atrial septal defect, ostium secundum type (ORPHA:99103, frequent)
- POLR2A: neurodevelopmental disorder with hypotonia and variable intellectual and behavioral abnormalities (OMIM:618603, 10/14)
- LDHA: glycogen storage disease due to lactate dehydrogenase M-subunit deficiency (OMIM:612933)
- TAFAZZIN: Barth syndrome (ORPHA:111, frequent); Barth syndrome (OMIM:302060, 1/1)
- FARSA: Rajab interstitial lung disease with brain calcifications 2 (OMIM:619013, 1/1)
- GATA5: Hereditary atrial fibrillation (ORPHA:334, frequent)
- KCNE1: Hereditary atrial fibrillation (ORPHA:334, frequent)
- MGME1: mitochondrial DNA depletion syndrome 11 (OMIM:615084); Progressive external ophthalmoplegia-myopathy-emaciation syndrome (ORPHA:352447, frequent)
- MT-ND1: MELAS (ORPHA:550, occasional)
- ABCC9: Hereditary atrial fibrillation (ORPHA:334, frequent)
- DMD: Becker muscular dystrophy (ORPHA:98895, very frequent)
- SLC4A1: Southeast Asian ovalocytosis (ORPHA:98868, frequent)
- FASTKD5: (OMIM:621431, 2/2)
- KCNE2: Hereditary atrial fibrillation (ORPHA:334, frequent)
- GYPC: Hereditary elliptocytosis (ORPHA:288, occasional)
- SCO1: mitochondrial complex IV deficiency, nuclear type 1 (OMIM:220110)
- HADHA: Mitochondrial trifunctional protein deficiency (ORPHA:746, very frequent)
- ATP5F1D: Isolated ATP synthase deficiency (ORPHA:254913, occasional); mitochondrial complex V (ATP synthase) deficiency, nuclear type 5 (OMIM:618120, 2/2)
- ABCA3: Idiopathic pulmonary fibrosis (ORPHA:2032, occasional)
- COL12A1: Myopathic Ehlers-Danlos syndrome (ORPHA:536516, occasional)
- TPM3 (tropomyosin 3): Childhood-onset nemaline myopathy (ORPHA:171439, frequent)
- PNPLA2: neutral lipid storage myopathy (OMIM:610717)
- RSPH9: primary ciliary dyskinesia 12 (OMIM:612650)
- CAVIN1: congenital generalized lipodystrophy type 4 (OMIM:613327)
- MT-TH: MELAS (ORPHA:550, occasional)
- DTNA: myopathy with myalgia, increased serum creatine kinase, and with or without episodic rhabdomyolysis 2 (OMIM:620971, 9/12)
- PHKB (phosphorylase kinase regulatory subunit beta): Glycogen storage disease due to liver and muscle phosphorylase kinase deficiency (ORPHA:79240, occasional)
- OBSCN: rhabdomyolysis, susceptibility to, 1 (OMIM:620235, 3/6)
- MT-TL1: MELAS (ORPHA:550, occasional); Kearns-Sayre syndrome (ORPHA:480, occasional)
- YARS2: myopathy, lactic acidosis, and sideroblastic anemia 2 (OMIM:613561, 1/3)
- DSP: Idiopathic pulmonary fibrosis (ORPHA:2032, occasional)
- MT-CYB: Histiocytoid cardiomyopathy (ORPHA:137675, occasional)
- NKX2-6: Hereditary atrial fibrillation (ORPHA:334, frequent)
- MT-ND6: MELAS (ORPHA:550, occasional)
- ATP5PO: Isolated ATP synthase deficiency (ORPHA:254913, occasional)
- PACSIN3: congenital myopathy 27 (OMIM:621343, 1/1)
- STN1: Idiopathic pulmonary fibrosis (ORPHA:2032, occasional)
- SFTPA2: Idiopathic pulmonary fibrosis (ORPHA:2032, occasional)
- SPTA1: Hereditary elliptocytosis (ORPHA:288, occasional)
- SCN2B: Hereditary atrial fibrillation (ORPHA:334, frequent)
- MT-TK: Mitochondrial DNA-related cardiomyopathy and hearing loss (ORPHA:1349, frequent)
- MT-TE (mitochondrially encoded tRNA glutamic acid): Myopathy and diabetes mellitus (ORPHA:2596, frequent)
- COA3: mitochondrial complex IV deficiency, nuclear type 14 (OMIM:619058, 1/1)
- COX6B1: mitochondrial complex IV deficiency, nuclear type 1 (OMIM:220110)
- HSPB8 (heat shock protein family B (small) member 8): myopathy, myofibrillar, 13, with rimmed vacuoles (OMIM:621078, 1/1)
- GATA6: Hereditary atrial fibrillation (ORPHA:334, frequent); Atrial septal defect, ostium secundum type (ORPHA:99103, frequent)
- SURF1: mitochondrial complex IV deficiency, nuclear type 1 (OMIM:220110)
- MLIP: myopathy with myalgia, increased serum creatine kinase, and with or without episodic rhabdomyolysis 1 (OMIM:620138, 1/1)
- GJA5: Hereditary atrial fibrillation (ORPHA:334, frequent)
- MRPS2: combined oxidative phosphorylation deficiency 36 (OMIM:617950, 1/2)
- FARSB (phenylalanyl-tRNA synthetase subunit beta): Rajab interstitial lung disease with brain calcifications 1 (OMIM:613658, 8/8)
- ATP5MK: Isolated ATP synthase deficiency (ORPHA:254913, occasional)
- ENO3: glycogen storage disease due to muscle beta-enolase deficiency (OMIM:612932); Glycogen storage disease due to muscle beta-enolase deficiency (ORPHA:99849, very frequent)
- ALDH4A1: Hyperprolinemia type 2 (ORPHA:79101, frequent)
- PHKG1: Glycogen storage disease due to muscle phosphorylase kinase deficiency (ORPHA:715, frequent)
- DOT1L: Nil-Deshwar neurodevelopmental syndrome (OMIM:621265, 1/5)
- KCNJ2 (potassium inwardly rectifying channel subfamily J member 2): Hereditary atrial fibrillation (ORPHA:334, frequent)
- C1QBP: combined oxidative phosphorylation deficiency 33 (OMIM:617713, 2/4)
- MT-ND5: MELAS (ORPHA:550, occasional)
- SCN4B: Hereditary atrial fibrillation (ORPHA:334, frequent)
- GYS1: glycogen storage disease due to muscle and heart glycogen synthase deficiency (OMIM:611556, 2/2); Glycogen storage disease due to muscle and heart glycogen synthase deficiency (ORPHA:137625, frequent)
- COX10: mitochondrial complex IV deficiency, nuclear type 1 (OMIM:220110)
- KLHL41 (kelch like family member 41): Childhood-onset nemaline myopathy (ORPHA:171439, frequent)
- PHKA2 (phosphorylase kinase regulatory subunit alpha 2): Glycogen storage disease due to liver phosphorylase kinase deficiency (ORPHA:264580, occasional)
- ATP5F1E: Isolated ATP synthase deficiency (ORPHA:254913, occasional)
- PIEZO2: arthrogryposis- oculomotor limitation-electroretinal anomalies syndrome (OMIM:108145, 2/2)
- LAMP2: Danon disease (OMIM:300257)
- SFTPA1: Idiopathic pulmonary fibrosis (ORPHA:2032, occasional)
- FLAD1 (flavin adenine dinucleotide synthetase 1): myopathy with abnormal lipid metabolism (OMIM:255100)
- TPM2: Childhood-onset nemaline myopathy (ORPHA:171439, frequent)
- PTPMT1: neurodevelopmental disorder with ataxia and brain abnormalities (OMIM:621199, 1/6)
- PITX2: Hereditary atrial fibrillation (ORPHA:334, frequent)
- PARN: Idiopathic pulmonary fibrosis (ORPHA:2032, occasional)
- CPT2: Carnitine palmitoyl transferase II deficiency, myopathic form (ORPHA:228302, very frequent); Carnitine palmitoyl transferase II deficiency, severe infantile form (ORPHA:228305, frequent)
- HINT1 (histidine triad nucleotide binding protein 1): Autosomal recessive axonal neuropathy with neuromyotonia (ORPHA:324442, frequent)
- PGK1: glycogen storage disease due to phosphoglycerate kinase 1 deficiency (OMIM:300653)
- MT-ATP8: Isolated ATP synthase deficiency (ORPHA:254913, occasional); Kearns-Sayre syndrome (ORPHA:480, occasional)
- MT-ND4: MELAS (ORPHA:550, occasional)
- MIEF2: combined oxidative phosphorylation deficiency 49 (OMIM:619024, 1/1)
- SLC25A32 (solute carrier family 25 member 32): exercise intolerance, riboflavin-responsive (OMIM:616839)
- MT-CO2: MELAS (ORPHA:550, occasional)
- ATPAF2: Isolated ATP synthase deficiency (ORPHA:254913, occasional)
- MPV17: mitochondrial DNA depletion syndrome 6 (hepatocerebral type) (OMIM:256810, 1/1)
- FAM13A: Idiopathic pulmonary fibrosis (ORPHA:2032, occasional)
- ETFB: multiple acyl-CoA dehydrogenase deficiency (OMIM:231680, 2/4)
- PGM1: PGM1-congenital disorder of glycosylation (OMIM:614921, 9/30)
- COQ8A: Autosomal recessive ataxia due to ubiquinone deficiency (ORPHA:139485, frequent); autosomal recessive ataxia due to ubiquinone deficiency (OMIM:612016)
- PHKA1: Glycogen storage disease due to muscle phosphorylase kinase deficiency (ORPHA:715, frequent); glycogen storage disease IXd (OMIM:300559, 1/1)
- RTEL1: Idiopathic pulmonary fibrosis (ORPHA:2032, occasional)
- MT-TS2: MELAS (ORPHA:550, occasional)
- KBTBD13: nemaline myopathy 6 (OMIM:609273); Childhood-onset nemaline myopathy (ORPHA:171439, frequent)
- SPTB: Hereditary elliptocytosis (ORPHA:288, occasional)
- PYGM (glycogen phosphorylase, muscle associated): glycogen storage disease V (OMIM:232600); Glycogen storage disease due to muscle glycogen phosphorylase deficiency (ORPHA:368, very frequent)
- MT-TN (mitochondrially encoded tRNA asparagine): mitochondrial complex IV deficiency, nuclear type 1 (OMIM:220110)
- ISCU: hereditary myopathy with lactic acidosis due to ISCU deficiency (OMIM:255125, 1/1)
- NUP155: Hereditary atrial fibrillation (ORPHA:334, frequent)
- COL13A1: congenital myasthenic syndrome 19 (OMIM:616720, 3/3)
- MSL2: Karayol-Borroto-Haghshenas neurodevelopmental syndrome (OMIM:620985, 1/1)
- MT-CO3: MELAS (ORPHA:550, occasional)
- HIVEP2: intellectual developmental disorder, autosomal dominant 43 (OMIM:616977, 1/4)
- TBX20: Atrial septal defect, ostium secundum type (ORPHA:99103, frequent)
- ATP11A: Idiopathic pulmonary fibrosis (ORPHA:2032, occasional)
- ATP5F1A: Isolated ATP synthase deficiency (ORPHA:254913, occasional)
- SCO2: mitochondrial complex IV deficiency, nuclear type 1 (OMIM:220110)
- TRMT5: combined oxidative phosphorylation defect type 26 (OMIM:616539, 2/2)
- MYH6: Atrial septal defect, ostium secundum type (ORPHA:99103, frequent)
- GLA: Fabry disease (ORPHA:324, frequent)
- MUC5B: Idiopathic pulmonary fibrosis (ORPHA:2032, occasional)
- PFKM: glycogen storage disease VII (OMIM:232800, 3/4)
- ACTA1: Childhood-onset nemaline myopathy (ORPHA:171439, frequent)
- SLC18A3: congenital myasthenic syndrome 21 (OMIM:617239, 2/2)
- SCN5A: Hereditary atrial fibrillation (ORPHA:334, frequent)
- COX15: mitochondrial complex IV deficiency, nuclear type 1 (OMIM:220110)
- RRM2B: Autosomal dominant progressive external ophthalmoplegia (ORPHA:254892, frequent); Adult-onset chronic progressive external ophthalmoplegia with mitochondrial myopathy (ORPHA:329336, very frequent); progressive external ophthalmoplegia with mitochondrial DNA deletions, autosomal dominant 5 (OMIM:613077); 1 more
- MT-CO1: MELAS (ORPHA:550, occasional)
- EPB41: Hereditary elliptocytosis (ORPHA:288, occasional)

Genes in whose patients this phenotype was looked for and not seen (1):
- PUS1 (pseudouridine synthase 1): myopathy, lactic acidosis, and sideroblastic anemia 1 (OMIM:600462, 0/2)

Further genes annotated to more specific terms (9):
- PYGL (glycogen phosphorylase L)
- SLC2A9 (solute carrier family 2 member 9)
- COL9A2 (collagen type IX alpha 2 chain)
- COL9A3 (collagen type IX alpha 3 chain)
- COMP (cartilage oligomeric matrix protein)
- SVIL (supervillin)
- BICD2 (BICD cargo adaptor 2)
- COL9A1 (collagen type IX alpha 1 chain)
- SLC22A12 (solute carrier family 22 member 12)
